# ARAF (A-Raf proto-oncogene, serine/threonine kinase)

Organism: Homo sapiens
Source: KEA3, Cheng.PPI library
Content: binding partners compiled by Cheng and colleagues

Interacting proteins (38):
ASS1, CHD6, COPS3, CPS1, CSNK2B, DIDO1, E2F6, EFEMP1, HDAC6, HRAS, IRAK2, IRF7, KLHL12, MAP2K1, MAP2K2, MLH1, MYO18A, NUDT14, PBK, PDGFRB, PIK3R1, PKM, PRPF6, RABGGTB, RGS12,
RRAS, RRAS2, SFN, SIRT2, TESK1, TIMM44, TIMM50, TIRAP, WNK1, YWHAE, YWHAG, YWHAH, YWHAZ
